Organism: Homo sapiens
Source: ChEA3 tissue library, osteoblast
Content: genes co-expressed with the factor in samples of this tissue

Co-expressed genes (300):
UBE3C, CBL, CAMSAP1, ARCN1, AGK, CCNJ, NFYA, E2F3, BICD2, KCTD15, RNF4, YWHAG, EIF4G1, MAGED4B, POLR3D, PDCD11, FAM168B, CDR2L, ANKRD52, TAF5L, TNPO3, TDG, YME1L1, LINC02693, CKAP4,
MINAR1, MED14, CCNJL, SELENOI, GNB1, RNF216P1, FMNL3, HYOU1, DDX21, RNF216, BCL9, ACTN1, SLC35B4, WDR1, CUL1, WNK3, TAGLN, TPM4, MAGED4, MYH9, PCGF3, PYCR1, CREB3L1, ACTR3, PRKAR2A,
BEND3, KMT5A, ZBTB39, RRBP1, CHST10, DGCR8, SLC25A15, CTC-359D24.3, PPRC1, ZNF777, H3P6, CDYL2, TLN1, OSBP, AMMECR1, STT3A, AL022067.1, CAP1, ZNF469, MED1, JADE3, HNRNPCP1, CDH2, MSN, YARS1,
SOX11, GPAT4, COX10, CHSY3, SLC25A1P5, FZD9, SERPINH1, ZNF629, LARP1, GAREM2, CSNK2A1, FHL3, CDC42SE2, VASP, SACS, LZTS1, GZF1, ZNF697, XPO6, ELOA, ZNF92, SLC7A1, TPM1, KLHL18, MAGED1,
MAP10, GNA11, ADAM19, SNAI2, ZNF711, MIEF1, MTMR2, BZW1P2, SRPRB, URB2, SMARCA4, PJA1, BCAR3, KCTD5, CHMP7, KCNG1, MEX3A, ZFP69B, MAPK6, SURF4, ZNF518B, LIG3, ARID1A, RIOX2, ZNF275,
TADA2B, ISY1-RAB43, ARFGAP3, AADAT, HEATR3, FKBP14, POLR3B, ARL8A, SLC39A7, TRIM24, STK39, PVR, FOXC2, WDR82, WSB2, KDELR2, NRBP1, ASIC1, SLC38A12, ARSJ, ITGA5, LARP4B, SLC35C1, ATXN1L, TFCP2,
CCNE1, HSPA8P4, EIF4G2, POFUT1, RRN3, HOMER1, DIP2C, TGFB1I1, FSCN1, QSOX2, HIRA, USP7, TRAM1L1, OGFOD1, MORC2, FOXO3B, SMAP2, ATP7B, TOMM70, SLC35A2, TCF3, NREP, SSR1, MPHOSPH10, WBP1LP2,
FAM27E3, PUM3, ZBTB18, ARHGAP42, BRPF1, NFATC2, CARM1, TUBB2A, B3GALT6, PAQR3, AC006987.4, ZNF821, ZNF146, TMED2, NACC2, BMS1, PODXL2, CTNND1, POLR1A, OSBPL6, IPPK, KIF1B, PPP1R18, LASP1, RRP1B,
ISG20L2, PIGM, SRP54, POP1, NLN, GATAD2A, ELOVL1, UBE2G1, FAM222A, SDAD1, NCOA5, STC2, SPDYE15, GCN1, FBXO45, ACTR2, RP11-343C2.11, FUBP3, ST3GAL2, ZNRF3, UBN1, PIGW, PAK2, PURB, UBASH3B,
KPNB1, C5orf24, NAV1, ANKRD11, CAVIN1, YRDC, SPECC1L, CALM1, MTMR9, PUS7, PRMT2IP, SRPRA, COL5A3, DLC1, FGFRL1, HIC2, MAGED2, IREB2, TGIF2-RAB5IF, RNF34, UBQLN1, COL5A1, SEC24D, MGAT2, CCDC47,
TET3, ZNF30, MICAL2, MEX3B, SRF, NKIRAS2, FLNA, TBC1D9, SH3BP4, H1-9P, HSPA5, SEC61A1, TP53BP2, LSM11, PLOD3, R3HDM4, NIPA2, ZKSCAN2, SEC16A, HIPK1, HES1, YWHAH, C8orf48, COL5A2, MAML1,
CD93, SLC27A4, NDEL1, P3H1, ALKBH8, GPR75, RP11-73M18.2, LRRFIP1P1, PACSIN2, NAA25, TARS1, PPP1R15B, TBL2, ZNF24, TMED7-TICAM2, XXYLT1, MIER2, GRB2, SH3PXD2B, EDA, CHAC1, TUBB3, ABC13-47488600E17.1, RNGTT, CDR1

Transcription factor: ZBED4 (zinc finger BED-type containing 4)
